abdominal neuroblast
Drosophila melanogaster, FlyBase phenotype annotations (phenotypic class, or the anatomical structure affected)

Any neuroblast (FBbt:00005146) that is part of some abdominal segment (FBbt:00000021).

Identifier: FBbt:00003584
Parent terms: is a neuroblast of ventral nervous system; part of abdominal segment
Child terms with annotated genes: abdominal neuroblast NB1-1 (1); abdominal neuroblast NB6-4 (8); abdominal neuroblast NB2-4 (1); abdominal neuroblast NB3-5 (1); abdominal neuroblast NB5-2 (1); terminal neuroblast (1); anterior abdominal neuroblast (1)

Genes whose perturbation gives this phenotype (1):
- abd-A (abdominal A): abd-A<M1> (larval stage) PMID:12546817; abd-A<hs.PS> (larval stage) PMID:12546817

Further genes annotated to more specific terms (9):
Abd-B, CycA, CycE, exd, hth, mid, mud, pbl, stg
